GO term: neurotrophin receptor activity
Species: Bos taurus
Database: Gene Ontology annotations
Description: Combining with a neurotrophin, any of a family of growth factors that prevent apoptosis in neurons and promote nerve growth, and transmitting the signal to initiate a change in cell activity.
Identifier: GO:0005030
Parent terms: is a signaling receptor activity
Child terms with annotated genes: nerve growth factor receptor activity (1); brain-derived neurotrophic factor receptor activity (1)
Aspect: molecular function
Evidence codes: IEA electronic annotation

Genes annotated directly (3):
- NTRK1 (neurotrophic receptor tyrosine kinase 1): enables, IEA
- NTRK2 (neurotrophic receptor tyrosine kinase 2): enables, IEA
- NTRK3 (neurotrophic receptor tyrosine kinase 3): enables, IEA
